toxin resistance: increased (syringomycin E)
Saccharomyces cerevisiae S288C, Saccharomyces Genome Database phenotype annotations

Parent terms: is a toxin resistance: increased

Genes whose perturbation gives this phenotype (2):
- SCS7 (fatty acid alpha-hydroxylase): reduction of function, classical genetics PMID:10922463
- SUR2 (sphingosine hydroxylase): null, classical genetics PMID:8868422
